# dense core granule membrane

Organism: Mus musculus
Source: Gene Ontology annotations
Aspect: cellular component
Evidence codes: IDA direct assay; ISO sequence orthology; ISS sequence or structural similarity; TAS traceable author statement

The lipid bilayer surrounding a dense core granule.

Genes annotated directly (4):
- Adam8 (a disintegrin and metallopeptidase domain 8): located in, ISS; ISO
- Actn1 (actinin, alpha 1): located in, TAS PMID:16043482
- Vps13c (vacuolar protein sorting 13C): located in, IDA PMID:27329800
- Aqp1 (aquaporin 1): located in, ISO

Further genes annotated to more specific terms (7):
- Cadps (Ca2+-dependent secretion activator)
- Kif1a (kinesin family member 1A)
- Ptprn (protein tyrosine phosphatase receptor type N)
- Slc18a2 (solute carrier family 18 (vesicular monoamine), member 2)
- Stxbp5 (syntaxin binding protein 5 (tomosyn))
- Syt4 (synaptotagmin IV)
- Syt5 (synaptotagmin V)

Identifier: GO:0032127
Synonyms: dense core vesicle membrane
Parent terms: is a secretory granule membrane; part of dense core granule
Child terms with annotated genes: extrinsic component of dense core granule membrane (2); neuronal dense core vesicle membrane (7)
